GO term: negative regulation of gene expression via chromosomal CpG island methylation
Species: Xenopus tropicalis
Database: Gene Ontology annotations
Description: An epigenetic gene regulation mechanism that negatively regulates gene expression by methylation of cytosine residues in chromosomal CpG islands. CpG islands are genomic regions that contain a high frequency of the CG dinucleotide associated with the transcription start site of genes.
Identifier: GO:0044027
Synonyms: DNA hypermethylation of CpG island; epigenetic regulation of gene expression via CpG island hypermethylation; hypermethylation of CpG island; negative regulation of gene expression via chromosomal CpG dinucleotide methylation; negative regulation of gene expression via chromosomal DNA cytosine methylation; negative regulation of gene expression via CpG island hypermethylation
Parent terms: is a negative regulation of gene expression, epigenetic
Aspect: biological process
Evidence codes: IBA biological aspect of ancestor

Genes annotated directly: involved in, IBA (4):
dnmt1, hells, uhrf1, uhrf2
